Transcription factor: ZNF22 (zinc finger protein 22)
Species: Homo sapiens
Database: ChEA3 tissue library, ovary
Content: genes co-expressed with the factor in samples of this tissue

Co-expressed genes (300):
SLC71A1, CNBP, TFAM, UBE2J1, NUP54, HNRNPF, GDI2, DPH3, CEP20, DBF4, RNF138, SUMO1, EIF3E, MMGT1, MBIP, SELENOF, CSNK2A1, SRP9, CALM2, WARS2, POLR2K, RAD51AP1, C14orf119, SRP72, ATP5F1C,
FYTTD1, YIPF6, GOLGA7, SNX16, VPS26A, RPL31, SNX6, PPP1CC, CRY1, SDHD, ZW10, EIF3H, RPL15, PAK1IP1, YEATS4, RPL5, TSN, INTS14, ACTL6A, G3BP1, RAB5A, MSH2, NANP, ASF1A, SMU1,
MRPL13, BTF3L4P2, ORC3, HSPA13, ABCE1, MKRN2, NUDT21, STMN1, RBM7, ASNSD1, SINHCAF, PPAT, PAIP2, CCNC, USP1, RAB11A, GRPEL2, GTPBP4, HIKESHI, UBE2V2, NDFIP2, THAP1, RMP64, UBE2G1, MIER1,
ARMC1, HSPB2, SARNP, MOB4, TMEM263, RSL24D1, ACADM, WDR89, SDAD1, ARL8B, SYNCRIP, EXTL2, DHX15, SNRPC, SUMO2, RPS13, RAB18, UBE2D3, YTHDF2, EIF3M, MRPL15, PTK2, MRPL33, UBE2E1, YWHAZ,
HMGB1, ANKRD49, CHRAC1, POLR2B, RPS3A, DLAT, PM20D2, TMEM14C, PRTFDC1, VDAC3, SRSF3, NAA50, SMIM13, TGDS, DDX50, HMGN4, TRMT5, VDAC2, CLDND1, API5, TXNDC9, RSL1D1, FOXN2, RAB14, HIGD1A,
MTPN, UNG, BUB1, LYSMD3, EEF1E1, ZFAND6, CEP57, RPS10, NGDN, IFT46, MYNN, XRN2, WBP11, GPBP1, MRPL47, DARS1, RPS6, RPS18, ARL1, MRPL51, PRELID3B, ERCC3, RPS27, UBE2K, TMEM128,
RBM22, RBM18, VPS35, NDUFB9, ILF2, DENR, C4orf46, FASTKD2, RAD21, PPIL4, NOP10, SCYL2, AZIN1, RARS1, HMGN3, TFB2M, PSMG2, CWC15, CDC123, MLH1, DESI2, MED4, RPL35A, LRRC42, SPRTN,
RBPJ, RHOA, CPSF3, DNAJC8, RPL30, SF3B6, M6PR, TMEM230, CGRRF1, SPCS2, ZNF146, PRKRA, TCEAL8, EIF2S1, RNF139, VTA1, ATP5PB, TSLIG2, ACTR10, LRRC40, XRCC5, MRPL30, GLOD4, ZNF714, DCAF13,
CAPZA1, ARF4, CUL5, WDR48, NDC1, MRPL1, PEX3, CFAP36, RABL3, DCK, CDC7, RAN, PPP6C, EMC2, PRMT5, AASDHPPT, COPS2, TMA16, UBE2N, SLC25A3, SSBP1, BTF3, MTERF3, STARD7, MRPS9,
NUP153, OLA1, CBX3, GLMN, ATG5, NUDCD1, HYLS1, SUPT16H, CLIC4, RPS23, WDR12, OBI1, RPS15A, PICALM, ARL5B, RHEB, NDUFV2, SEPTIN10, PSMF1, CCT4, RPF2, FASTKD3, POGLUT1, CCDC59, ABI1,
NECAP1, NOC3L, TTK, CUL2, MYL6, C3orf38, ZMPSTE24, ZNF322, MDH1, IFT52, CUL1, FHL2, PPP2R5C, MRPL44, HMSD, TIMCC, NRAS, MED30, METAP2, CFAP20, DAD1, G2E3, RPP30, DDX1, NIFK,
PFDN1, MRPL3, SLC35A1, CRIPT, COCH, GTF2B, IKZF5, SCOC, SNAP23, FBXO28, EEF1G, FKBP3, AP3M1, ABT1, ZNF572, HNRNPC, MSL3B, STRAP, IMMT, SKA2, SMNDC1, CNIH1, SDHAF3, ENPP4, PIGC
